GO term: vacuole
Species: Candida albicans SC5314
Database: Gene Ontology annotations
Description: A closed structure, found only in eukaryotic cells, that is completely surrounded by unit membrane and contains liquid material. Cells contain one or several vacuoles, that may have different functions from each other. Vacuoles have a diverse array of functions. They can act as a storage organelle for nutrients or waste products, as a degradative compartment, as a cost-effective way of increasing cell size, and as a homeostatic regulator controlling both turgor pressure and pH of the cytosol.
Identifier: GO:0005773
Parent terms: is a intracellular membrane-bounded organelle; part of cytoplasm
Child terms with annotated genes: storage vacuole (112); lytic vacuole (113); vacuolar membrane (94); vacuolar lumen (7); autophagosome (6)
Aspect: cellular component
Evidence codes: IBA biological aspect of ancestor; IDA direct assay; IEA electronic annotation

Genes annotated directly (6):
- PHM5 (endopolyphosphatase): located in, IEA
- SRD1 (Srd1p): located in, IDA PMID:40294162
- CAALFM_C105120WA (amino acid transporter): is active in, IBA
- PBR1 (Pbr1p): located in, IDA PMID:41218072
- YPT7 (Ypt7p): is active in, IBA
- YPT72 (Rab family GTPase): is active in, IBA

Further genes annotated to more specific terms (136):
FET33, CIS2, ATG18, ISC1, CAALFM_C110750CA, PHO8, CAALFM_C306710WA, AMS1, EBP1, APR1, CAALFM_C205040CA, APE2, YCF1, CTR2, SAP30, ATG9, CAALFM_C100580WA, CAALFM_C401830CA, RTA4, DAL4, EMP70, RTA3, VAC7, ZRT3, CAALFM_C210470CA,
BCY1, CAALFM_C303690WA, GTR1, VTC4, VPS41, CCC1, TPK2, FUR4, CAALFM_C300170CA, CAALFM_C406140CA, AVT1, CAALFM_C108780WA, CAALFM_CR04610CA, CAALFM_CR03960CA, VAC8, CAALFM_C406370CA, ABG1, VAM6, CAALFM_C403700WA, IML1, YVC1, NPR2, CAALFM_C700230WA, CAALFM_C305460WA, VMA2,
PTC6, CAALFM_CR01130WA, CAALFM_CR10510WA, RTA2, TFP1, TOR1, LAP4, XUT1, SLP3, VMA13, VMA4, LAP41, VPS33, SEC61, CAALFM_C304360WA, CAALFM_C402920WA, CAALFM_CR04410WA, PRB1, SIT1, CAALFM_C602180WA, VPS27, MNR2, CAALFM_C403050CA, ZRC1, MLT1,
SGA1, CAALFM_CR03180WA, ROA1, CAALFM_C604110WA, CAALFM_C701930CA, CAALFM_C600940CA, HSE1, CAALFM_C404990CA, CAALFM_C307850WA, CAALFM_C103330CA, LKH1, VTI1, CAALFM_C307670WA, YSY6, SMF3, NHX1, VMA8, VCX1, VTC3, PRC2, CAALFM_C400680WA, CAALFM_CR06090WA, AVT4, CAALFM_CR08430WA, VMA10,
PHO84, VMA5, ATG15, AUT7, CAALFM_C204500WA, PRC3, CAALFM_C110820CA, ATG13, CAALFM_C404090CA, HGT7, CAALFM_C305900WA, ATG5, ENA2, AVT7, CAALFM_C105980WA, FTH1, CAALFM_C209870WA, CPY1, PPZ1, TPO3, CAALFM_C703860WA, PTR22, ATG12, CAALFM_CR08200CA, VMA6,
ATG1, STV1, FAB1, CAALFM_CR01320CA, FTH2, CAALFM_C200870WA, CAALFM_C404250WA, VPH1, CAALFM_C501560CA, TCO89, CAALFM_C106860WA
